Spinalcord
Homo sapiens, Enrichr library Human Gene Atlas

Set type: genes expressed above or below average in a tissue or tissue sample
Resource: http://biogps.org/downloads/

Genes (105):
- ACSBG1 (acyl-CoA synthetase bubblegum family member 1)
- ADCY8 (adenylate cyclase 8)
- AHCYL1 (adenosylhomocysteinase like 1)
- AMOT (angiomotin)
- ANOS1 (anosmin 1)
- APLNR (apelin receptor)
- ARHGAP12 (Rho GTPase activating protein 12)
- ARL8A (ARF like GTPase 8A)
- ARRDC4 (arrestin domain containing 4)
- AZIN2 (antizyme inhibitor 2)
- BAALC (BAALC binder of MAP3K1 and KLF4)
- BACE1 (beta-secretase 1)
- C1QTNF3 (C1q and TNF related 3)
- CAPN3 (calpain 3)
- CARNS1 (carnosine synthase 1)
- CASTOR3P (CASTOR family member 3, pseudogene)
- CDK18 (cyclin dependent kinase 18)
- CDK2AP1 (cyclin dependent kinase 2 associated protein 1)
- CLCC1 (chloride channel CLIC like 1)
- COL26A1 (collagen type XXVI alpha 1 chain)
- DAAM2 (dishevelled associated activator of morphogenesis 2)
- DCLK2 (doublecortin like kinase 2)
- DDR1 (discoidin domain receptor tyrosine kinase 1)
- DENND2A (DENN domain containing 2A)
- DIPK1A (divergent protein kinase domain 1A)
- DNAH17 (dynein axonemal heavy chain 17)
- DTNA (dystrobrevin alpha)
- DYNC1I2 (dynein cytoplasmic 1 intermediate chain 2)
- EDNRB (endothelin receptor type B)
- ELOVL1 (ELOVL fatty acid elongase 1)
- ELOVL7 (ELOVL fatty acid elongase 7)
- ERMN (ermin)
- FA2H (fatty acid 2-hydroxylase)
- FAM131C (family with sequence similarity 131 member C)
- FAM181B (family with sequence similarity 181 member B)
- FBXO2 (F-box protein 2)
- FEZ1 (fasciculation and elongation protein zeta 1)
- FGFR2 (fibroblast growth factor receptor 2)
- FMNL2 (formin like 2)
- FNTA (farnesyltransferase, CAAX box, subunit alpha)
- FNTB (farnesyltransferase, CAAX box, subunit beta)
- FXYD2 (FXYD domain containing ion transport regulator 2)
- GAL3ST1 (galactose-3-O-sulfotransferase 1)
- GFAP (glial fibrillary acidic protein)
- GJA1 (gap junction protein alpha 1)
- GJC2 (gap junction protein gamma 2)
- GPM6B (glycoprotein M6B)
- GPR62 (G protein-coupled receptor 62)
- HAPLN2 (hyaluronan and proteoglycan link protein 2)
- KLK6 (kallikrein related peptidase 6)
- LGI4 (leucine rich repeat LGI family member 4)
- LHPP (phospholysine phosphohistidine inorganic pyrophosphate phosphatase)
- LPAR1 (lysophosphatidic acid receptor 1)
- LZTS2 (leucine zipper tumor suppressor 2)
- MAG (myelin associated glycoprotein)
- MARCKSL1 (MARCKS like 1)
- MOBP (myelin associated oligodendrocyte basic protein)
- MOG (myelin oligodendrocyte glycoprotein)
- MVB12B (multivesicular body subunit 12B)
- NACC2 (NACC family member 2)
- NKX2-2 (NK2 homeobox 2)
- NRBP2 (nuclear receptor binding protein 2)
- PACS2 (phosphofurin acidic cluster sorting protein 2)
- PADI2 (peptidyl arginine deiminase 2)
- PAQR6 (progestin and adipoQ receptor family member 6)
- PBXIP1 (PBX homeobox interacting protein 1)
- PC (pyruvate carboxylase)
- PCSK6 (proprotein convertase subtilisin/kexin type 6)
- PDE4DIP (phosphodiesterase 4D interacting protein)
- PEA15 (proliferation and apoptosis adaptor protein 15)
- PEX10 (peroxisomal biogenesis factor 10)
- PKP4 (plakophilin 4)
- PLEKHB1 (pleckstrin homology domain containing B1)
- PRRG1 (proline rich and Gla domain 1)
- PSEN1 (presenilin 1)
- PSRC1 (proline and serine rich coiled-coil 1)
- QKI (QKI, KH domain containing RNA binding)
- RAPGEF5 (Rap guanine nucleotide exchange factor 5)
- RGMA (repulsive guidance molecule BMP co-receptor a)
- S100B (S100 calcium binding protein B)
- SAMD4A (sterile alpha motif domain containing 4A)
- SAP18 (Sin3A associated protein 18)
- SCCPDH (saccharopine dehydrogenase (putative))
- SCRG1 (stimulator of chondrogenesis 1)
- SEPTIN8 (septin 8)
- SIDT2 (SID1 transmembrane family member 2)
- SLC44A1 (solute carrier family 44 member 1)
- SLC5A11 (solute carrier family 5 member 11)
- SNX24 (sorting nexin 24)
- SPP1 (secreted phosphoprotein 1)
- SYNJ2 (synaptojanin 2)
- TBC1D12 (TBC1 domain family member 12)
- TBC1D9B (TBC1 domain family member 9B)
- TF (transferrin)
- TJP2 (tight junction protein 2)
- TMEM144 (transmembrane protein 144)
- TMEM255A (transmembrane protein 255A)
- TREM2 (triggering receptor expressed on myeloid cells 2)
- TRIL (TLR4 interactor with leucine rich repeats)
- TRPC4 (transient receptor potential cation channel subfamily C member 4)
- TSC22D4 (TSC22 domain family member 4)
- UGT8 (UDP glycosyltransferase 8)
- ULK2 (unc-51 like autophagy activating kinase 2)
- USH1C (USH1 protein network component harmonin)
- XRCC5 (X-ray repair cross complementing 5)
